Organism: Homo sapiens
Source: miEAA, NPInter mature

microRNAs (2):
- hsa-miR-129-5p
- hsa-miR-502-5p

microRNA set: CTD-2139B15.4
